Gene set: PMC2694487__F5
Species: Homo sapiens
Database: Harmonizome dataset PFOCR Pathway Figure Associations 2023
Description: Human presenilin 1 and 2 (PSEN1 and PSEN2) subnetworks (Pathway Figure Optical Character Recognition, )
Study: PMC2694487
Link: https://pfocr.wikipathways.org/figures/PMC2694487__F5.html
Set type: pathway

Genes (8):
- ACE (angiotensin I converting enzyme)
- GPR37 (G protein-coupled receptor 37)
- LFNG (LFNG O-fucosylpeptide 3-beta-N-acetylglucosaminyltransferase)
- PSEN2 (presenilin 2)
- PSENEN (presenilin enhancer, gamma-secretase subunit)
- SNCA (synuclein alpha)
- UBE2G2 (ubiquitin conjugating enzyme E2 G2)
- YKT6 (YKT6 vesicular SNARE protein)
